microRNA set: TMEM222
Species: Homo sapiens
Database: miEAA, NPInter mature

microRNAs (16):
- hsa-miR-10b-3p
- hsa-miR-125a-3p
- hsa-miR-125b-5p
- hsa-miR-145-3p
- hsa-miR-149-3p
- hsa-miR-193b-3p
- hsa-miR-218-1-3p
- hsa-miR-3064-3p
- hsa-miR-3127-5p
- hsa-miR-34a-3p
- hsa-miR-34c-3p
- hsa-miR-4319
- hsa-miR-5195-3p
- hsa-miR-552-3p
- hsa-miR-6504-3p
- hsa-miR-922
